Kinase: FLT1 (fms related receptor tyrosine kinase 1)
Species: Homo sapiens
Database: PTMsigDB
Category: kinase substrate sites from in vitro kinase-to-phosphosite screens

Substrates and sites (20):
- ARHGAP5 (Rho GTPase activating protein 5): Y1109
- CCDC86 (coiled-coil domain containing 86): Y109
- CDC5L (cell division cycle 5 like): Y511
- CHERP (calcium homeostasis endoplasmic reticulum protein): Y903
- EIF3C (eukaryotic translation initiation factor 3 subunit C): Y148
- EMD (emerin): Y94
- GADD45GIP1 (GADD45G interacting protein 1): Y166
- HBS1L (HBS1 like translational GTPase): Y58
- HTATSF1 (HIV-1 Tat specific factor 1): Y650
- IRS2 (insulin receptor substrate 2): Y632
- KRI1 (KRI1 homolog): Y227
- MATR3 (matrin 3): Y250
- NBN (nibrin): Y679
- RNPS1 (RNA binding protein with serine rich domain 1): Y168
- RP9 (RP9 pre-mRNA splicing factor): Y142
- SH2D4A (SH2 domain containing 4A): Y131
- SLC7A6OS (solute carrier family 7 member 6 opposite strand): Y300
- SNRNP27 (small nuclear ribonucleoprotein U4/U6.U5 subunit 27): Y127
- TRIP4 (thyroid hormone receptor interactor 4): Y345
- UPF3B (UPF3B regulator of nonsense mediated mRNA decay): Y117
